Phenotype: mate finding defective
Species: Caenorhabditis elegans
Database: WormBase phenotype annotations
Description: Males exhibit defects in their response to the mate-finding cue.
Identifier: WBPhenotype:0004003
Parent terms: is a pre hermaphrodite contact variant

Genes whose perturbation gives this phenotype (1):
- cil-7 (CILiary localization): (allele) WBPaper00046900
